# abnormal cochlear viii nucleus morphology

Organism: Mus musculus (genes given as human orthologs)
Source: Harmonizome dataset MPO Gene-Phenotype Associations
Set type: phenotype
Association: gene-phenotype associations from phenotyping studies of knockout mice
Measurement: association by various assays depending on phenotype

any structural anomaly of two paired brainstem nuclei, the dorsal cochlear nucleus and the ventral cochlear nucleus, that lie dorsal and ventral, respectively, to the inferior cerebellar peduncle at the rostral pole of the medulla; the cochlear nuclei receive input from the cochlear nerve and send projections to the inferior colliculus, the medial geniculate, and other forebrain structures (Mammalian Phenotype Ontology, MP_0012490)

Genes (9):
AGTPBP1, ATOH1, ATP2B2, GRID2, HOXB1, HOXB2, IL17RD, KCNJ6, RORA

Link: http://www.informatics.jax.org/searches/Phat.cgi?id=MP:0012490
